GO term: hydroxyacylglutathione hydrolase activity
Species: Schizosaccharomyces pombe
Database: Gene Ontology annotations
Description: Catalysis of the reaction: an S-(2-hydroxyacyl)glutathione + H2O = a 2-hydroxy carboxylate + glutathione + H+.
Identifier: GO:0004416
Parent terms: is a thiolester hydrolase activity
Aspect: molecular function
Evidence codes: IBA biological aspect of ancestor; IEA electronic annotation; ISS sequence or structural similarity

Genes annotated directly (2):
- glo2 (hydroxyacylglutathione hydrolase Glo2): enables, IEA; ISS; IBA
- SPOM_SPCC13B11.03C (hydroxyacylglutathione hydrolase): enables, IEA; ISS; IBA
